Set: NALCN-AS1
Species: Homo sapiens
Database: Enrichr library lncHUB lncRNA Co-Expression
Set type: genes whose expression correlates most with the named gene across public RNA-seq samples
Resource: https://amp.pharm.mssm.edu/lnchub/

Genes (100):
NSG2, GNAO1, IDS, DNM3, TSPAN7, AP3B2, GPR162, ATCAY, NAP1L5, DNER, SCAMP5, B3GAT1, SLC8A3, PPP2R2B, KIF1A, SV2A, GDI1, NOVA2, NALF1, NCAM1, CADM2, DDX25, SYT11, SMIM45, SLC7A14,
RIPPLY2, LHFPL4, KIAA0408, LASP1NB, MAP1A, TERF2IP, TCEAL2, DLG4, CELF3, MAST1, TMEM59L, ZNF25, ARHGEF9, PIANP, KCNQ2, DNAJC6, ADGRB3, FMN2, NALCN, LRRTM2, SYP, YPEL4, FAM171B, CNTN1, TUB,
UNC80, CDS2, APLP1, RAB39B, ACTL6B, ELAVL4, ST8SIA3, CLASP2, DUSP26, SCN3B, SLC22A17, ELAVL3, RUNDC3A, GPR158, JPH4, TSPYL4, KIF3A, TTBK1, TLCD3B, TMOD2, C14orf132, NAP1L3, KCNB1, PHYHIPL, DPP6,
ASTN1, NDRG4, RUFY3, SERP2, UNC13A, SNAP91, PNMA1, DGKB, FRRS1L, LRRC4C, APBB1, ADGRA1, MAP2, NYAP1, SVOP, ATP6V1G2, MAPK8IP1, UNC79, ATP1A3, TCEAL5, B4GAT1, REEP2, FAIM2, CLIP3, BEX1
